# GOBP_MUCUS_SECRETION

Organism: Homo sapiens
Source: MSigDB 2026.2.Hs, GO biological process

mucus secretion

Members (9):
- VAMP8 (vesicle associated membrane protein 8)
- PTGER1 (prostaglandin E receptor 1)
- TRAF3IP2 (TRAF3 interacting protein 2)
- ALOX12B (arachidonate 12-lipoxygenase, 12R type)
- P2RY2 (purinergic receptor P2Y2)
- MUC2 (mucin 2, oligomeric mucus/gel-forming)
- HTR4 (5-hydroxytryptamine receptor 4)
- ANO1 (anoctamin 1)
- AGR2 (anterior gradient 2, protein disulphide isomerase family member)

Exact source: GO:0070254
